# regulation of endocytic recycling

Organism: Rattus norvegicus
Source: Gene Ontology annotations
Aspect: biological process
Evidence codes: IEA electronic annotation; ISO sequence orthology; ISS sequence or structural similarity

Any process that modulates the frequency, rate or extent of endocytic recycling.

Genes annotated directly (2):
- Rab11a (RAB11a, member RAS oncogene family): involved in, ISS; IEA; ISO
- Rab11b (RAB11B, member RAS oncogene family): involved in, ISS; ISO

Genes annotated directly: involved in, IEA; ISO (4):
- Sh3tc2 (SH3 domain and tetratricopeptide repeats 2)
- Dnajc13 (DnaJ heat shock protein family (Hsp40) member C13)
- Pla2g3 (phospholipase A2, group III)
- Inpp5f (inositol polyphosphate-5-phosphatase F)

Genes annotated directly: involved in, ISO (5):
- Ndrg4 (NDRG family member 4)
- Atp9a (ATPase phospholipid transporting 9A)
- Rab11fip3 (RAB11 family interacting protein 3)
- Nme4 (NME/NM23 nucleoside diphosphate kinase 4)
- Popdc1 (popeye domain cAMP effector 1)

Further genes annotated to more specific terms (14):
- Commd1 (copper metabolism domain containing 1)
- Ehd1 (EH-domain containing 1)
- Zdhhc2 (zDHHC palmitoyltransferase 2)
- Sorl1 (sortilin related receptor 1)
- Arhgap1 (Rho GTPase activating protein 1)
- Mtmr4 (myotubularin related protein 4)
- Eipr1 (EARP complex and GARP complex interacting protein 1)
- Actn2 (actinin alpha 2)
- Gripap1 (GRIP1 associated protein 1)
- Ehd2 (EH-domain containing 2)
- Arhgap44 (Rho GTPase activating protein 44)
- Aldh7a1 (aldehyde dehydrogenase 7 family, member A1)
- Pla2g4e (phospholipase A2, group IVE)
- Akap5 (A-kinase anchoring protein 5)

Identifier: GO:2001135
Parent terms: is a regulation of intracellular transport; is a regulation of vesicle-mediated transport
Regulates: regulates endocytic recycling
Child terms with annotated genes: regulation of endosome to plasma membrane protein transport (6); negative regulation of endocytic recycling (3); positive regulation of endocytic recycling (9)
